CellMarker 2024
Organism: Mus musculus
Source: Enrichr
Each entry lists marker genes of a cell type.

Mesenchymal Cell Skin Mouse: Col1a1, Epcam, Pdgfra, Col3a1, Vim, Twist1, Snai1, Fbn1
Mesenchymal Progenitor Cell Bone Marrow Mouse: Shox2, Tbx2, Irx5, Top2a, H1f3, Tbx3
Mesenchymal Stem Cell Bone Marrow Mouse: Itgb1, Nt5e, Itgav, Thy1, Vcam1
Mesenchymal Stromal Cell Umbilical Cord Mouse: Nt5e, Mcam, Thy1, Prom1, Icam1
Microglia-like Cell Meninge Mouse: Sparc, P2ry12, Cd9, Crybb1, Hexb, Serpine2, Spp1
Microglial Cell Bone Marrow Mouse: C1qb, P2ry12, Hexb, Tmem119, Ly86, Tgfbr1, Trem2, Ctss
Microglial Cell Dorsal Skin Mouse: Ccr2, Cx3cr1, Tmem119, Osm, Trem2
Microglial Cell Hypothalamus Mouse: Selplg, P2ry12, Sall3, Cx3cr1, Tmem119, Slc2a5
Microglial Cell Retina Mouse: Csf1r, C1qa, Sparc, P2ry12, Cx3cr1, Hexb, Trem2
Migratory (Or Mature) Dendritic cell(MDC) Liver Mouse: Cd86, Cd40, Npm3, Cd83, Tspan3
Migratory Dendritic Cell Conjunctiva Mouse: Cst3, Marcksl1, Cd74, Tbc1d4, Ccl5, Ccr7
Modulated Smooth Muscle Cell Artery Mouse: Igfbp2, Mgp, Nupr1, Eln, Fn1
Monocyte Aorta Mouse: Ccr2, Csf1r, Lgals3, Gm2a, Itgam, Cd68
Monocyte Blood Mouse: Fcgr4, Gsr, F13a1, Irf8, Itgam, Klf4
Monocyte Liver Mouse: Ccr2, Mycl, Gsr, Fn1, S100a4
Monocyte Lung Mouse: FCGR1A, Ifitm3, Treml4, LGALS13, Sirpa, Itgam, Mertk, Nr4a1
Monocyte-derived Macrophage Brain Mouse: Ccr2, FCGR1A, LGALS13, Anxa8, Nr4a1
Multipotent Progenitor Cell Bone Marrow Mouse: Fcgr4, Epas1, Fcgr2b, Flt3, Procr, Gcnt2
Mural Cell Undefined Mouse: Des, Notch3, Pdgfrb, Mcam, Tagln
Muscle Cell Muscle Mouse: Tnnt1, Tnnt3, Mylpf, Myod1, Actc1, Ttn
Myeloid Cell Aorta Mouse: Ccr2, Csf1r, Lgals3, Itgax, Cd14, Cd68
Myeloid Cell Liver Mouse: Tgfb1, Myo1f, Cd74, FCGR1A, Itgam, Pdcd1
Myeloid Cell Skin Mouse: C1qb, Cd14, Itgam, Mafb, Pf4, Cd68
Myeloid-derived Suppressor Cell Undefined Mouse: Csf1r, Fcgr4, Il4ra, Fcgr2b, Gsr, Icam1
Myocyte Aorta Mouse: Myl7, Tnnt2, Tnnc2, Tnnt3, Myl4, Tnni3
Myoepithelial Cell Breast Mouse: Krt17, Krt15, Krt14, Tcp1, Myl9, Myh11, Mylk
Myoepithelial Cell Lacrimal Gland Mouse: Cnn1, Tagln, Krt14, Myl9, Actg2
Myofibroblast Bone Mouse: Postn, Col4a1, Itgb5, Fn1, Lrig1, Lgr5
Myofibroblast Heart Mouse: Pdgfra, Ptn, Fn1, Tnc, Cthrc1, Dkk3
Myofibroblast Tendon Mouse: Col1a1, Bgn, Cdh15, Pax7, Myf5, Oser1, Thbs4
Müller Glial Cell Retina Mouse: Vim, Slc3a2, Pax6, Vsx2, Rlbp1
Naive CD8+ T Cell Spleen Mouse: Lef1, Sell, Tcf7, Ccr7, Il7r
Natural Killer Cell Brain Mouse: Fcgr4, Itgae, Il2ra, Ncr1, Sell, Klrc1, Klrc2, Mki67
Neural Stem Cell Hypothalamus Mouse: Sox2, Htra1, Mfge8, Ntsr2, Hes5
Neuroendocrine Cell Lung Mouse: Pcsk1, Rtn2, Uchl1, Cep19, Resp18
Neuromuscular Junction Cell Muscle Mouse: Ache, Chrna1, Chrne, Phldb2, Prkar1a, Ufsp1, Vav3
Neuron Dorsal Root Ganglia Mouse: Mrgprd, Tafa1, Tubb3, Ntm, Trpa1, Hpse, Eno2
Neuron Primary Motor Cortex Mouse: Sst, Lratd2, Rorb, Rspo1, Fezf2, Myh8
Neuron Spinal Cord Mouse: Snap25, Nfasc, Rbfox3, Kcnip4, Map2, Nrxn3, Nrg3
Neuron Undefined Mouse: Rbfox3, Alcam, Prnp, Thy1, L1cam
